# Protein N-linked Glycosylation (GO:0006487)

Organism: Homo sapiens
Source: Enrichr library GO Biological Process 2026
Set type: genes annotated to a Gene Ontology biological process
Resource: http://www.geneontology.org/

Genes (81):
- ALG1 (ALG1 chitobiosyldiphosphodolichol beta-mannosyltransferase)
- ALG10 (ALG10 alpha-1,2-glucosyltransferase)
- ALG10B (ALG10 alpha-1,2-glucosyltransferase B)
- ALG11 (ALG11 alpha-1,2-mannosyltransferase)
- ALG12 (ALG12 alpha-1,6-mannosyltransferase)
- ALG13 (ALG13 UDP-N-acetylglucosaminyltransferase subunit)
- ALG14 (ALG14 UDP-N-acetylglucosaminyltransferase subunit)
- ALG2 (ALG2 alpha-1,3/1,6-mannosyltransferase)
- ALG3 (ALG3 alpha-1,3- mannosyltransferase)
- ALG5 (ALG5 dolichyl-phosphate beta-glucosyltransferase)
- ALG6 (ALG6 alpha-1,3-glucosyltransferase)
- ALG8 (ALG8 alpha-1,3-glucosyltransferase)
- ALG9 (ALG9 alpha-1,2-mannosyltransferase)
- B4GALNT2 (beta-1,4-N-acetyl-galactosaminyltransferase 2 (SID blood group))
- B4GALT1 (beta-1,4-galactosyltransferase 1)
- B4GALT7 (beta-1,4-galactosyltransferase 7)
- DAD1 (defender against cell death 1)
- DDOST (dolichyl-diphosphooligosaccharide--protein glycosyltransferase non-catalytic subunit)
- DERL3 (derlin 3)
- DOLPP1 (dolichyldiphosphatase 1)
- DPAGT1 (dolichyl-phosphate N-acetylglucosaminephosphotransferase 1)
- DPM1 (dolichyl-phosphate mannosyltransferase subunit 1, catalytic)
- ENGASE (endo-beta-N-acetylglucosaminidase)
- ENTPD5 (ectonucleoside triphosphate diphosphohydrolase 5)
- FUT3 (fucosyltransferase 3 (Lewis blood group))
- FUT4 (fucosyltransferase 4)
- FUT5 (fucosyltransferase 5)
- FUT6 (fucosyltransferase 6)
- FUT8 (fucosyltransferase 8)
- FUT9 (fucosyltransferase 9)
- GAL3ST1 (galactose-3-O-sulfotransferase 1)
- GANAB (glucosidase II alpha subunit)
- GANC (glucosidase alpha, neutral C)
- GORAB (golgin, RAB6 interacting)
- KRTCAP2 (keratinocyte associated protein 2)
- MAGT1 (magnesium transporter 1)
- MAN1A2 (mannosidase alpha class 1A member 2)
- MAN1C1 (mannosidase alpha class 1C member 1)
- MAN2A1 (mannosidase alpha class 2A member 1)
- MAN2A2 (mannosidase alpha class 2A member 2)
- MGAT1 (alpha-1,3-mannosyl-glycoprotein 2-beta-N-acetylglucosaminyltransferase)
- MGAT2 (alpha-1,6-mannosyl-glycoprotein 2-beta-N-acetylglucosaminyltransferase)
- MGAT3 (beta-1,4-mannosyl-glycoprotein 4-beta-N-acetylglucosaminyltransferase)
- MGAT4A (alpha-1,3-mannosyl-glycoprotein 4-beta-N-acetylglucosaminyltransferase A)
- MGAT4B (alpha-1,3-mannosyl-glycoprotein 4-beta-N-acetylglucosaminyltransferase B)
- MGAT4C (MGAT4 family member C)
- MGAT4D (MGAT4 family member D)
- MGAT5 (alpha-1,6-mannosylglycoprotein 6-beta-N-acetylglucosaminyltransferase)
- MGAT5B (alpha-1,6-mannosylglycoprotein 6-beta-N-acetylglucosaminyltransferase B)
- MOGS (mannosyl-oligosaccharide glucosidase)
- MPDU1 (mannose-P-dolichol utilization defect 1)
- NUDT14 (nudix hydrolase 14)
- OST4 (oligosaccharyltransferase complex subunit 4, non-catalytic)
- OSTC (oligosaccharyltransferase complex non-catalytic subunit)
- PGM3 (phosphoglucomutase 3)
- PMM1 (phosphomannomutase 1)
- PMM2 (phosphomannomutase 2)
- POFUT3 (protein O-fucosyltransferase 3)
- POFUT4 (protein O-fucosyltransferase 4)
- PRKCSH (PRKCSH beta subunit of glucosidase II)
- RFT1 (RFT1 glycolipid translocator homolog)
- RPN1 (ribophorin I)
- RPN2 (ribophorin II)
- SLC39A8 (solute carrier family 39 member 8)
- SRD5A3 (steroid 5 alpha-reductase 3)
- ST3GAL1 (ST3 beta-galactoside alpha-2,3-sialyltransferase 1)
- ST3GAL4 (ST3 beta-galactoside alpha-2,3-sialyltransferase 4)
- ST6GAL1 (ST6 beta-galactoside alpha-2,6-sialyltransferase 1)
- ST8SIA1 (ST8 alpha-N-acetyl-neuraminide alpha-2,8-sialyltransferase 1)
- ST8SIA2 (ST8 alpha-N-acetyl-neuraminide alpha-2,8-sialyltransferase 2)
- ST8SIA3 (ST8 alpha-N-acetyl-neuraminide alpha-2,8-sialyltransferase 3)
- ST8SIA4 (ST8 alpha-N-acetyl-neuraminide alpha-2,8-sialyltransferase 4)
- ST8SIA5 (ST8 alpha-N-acetyl-neuraminide alpha-2,8-sialyltransferase 5)
- ST8SIA6 (ST8 alpha-N-acetyl-neuraminide alpha-2,8-sialyltransferase 6)
- STT3A (STT3 oligosaccharyltransferase complex catalytic subunit A)
- STT3B (STT3 oligosaccharyltransferase complex catalytic subunit B)
- TMEM258 (transmembrane protein 258)
- TUSC3 (tumor suppressor candidate 3)
- UBE2J1 (ubiquitin conjugating enzyme E2 J1)
- UGGT1 (UDP-glucose glycoprotein glucosyltransferase 1)
- UGGT2 (UDP-glucose glycoprotein glucosyltransferase 2)
